Organism: Homo sapiens
Source: Harmonizome dataset GeneRIF Biological Term Annotations
Set type: biological term
Association: gene-biological term associations from literature-supported statements describing functions of genes
Measurement: association by literature curation

Genes (10):
F5, ERCC3, ENPP1, VRK1, FGF23, ERCC2, SUCLG1, VWF, DDR1, GJA5

Set: arch
